Organism: Homo sapiens
Source: Rat Genome Database disease ontology annotations
Evidence codes: EXP inferred from experiment; IAGP association of genotype and phenotype

Genes annotated directly (1):
- MASP2 (MBL associated serine protease 2): EXP from CTD; IAGP from ClinVar; IAGP from OMIM; 3 more

Disease: MASP2 Deficiency
Identifier: DOID:9002347
Synonyms: IMMUNODEFICIENCY DUE TO MASP-2 DEFICIENCY; LCAPD2; LECTIN COMPLEMENT ACTIVATION PATHWAY, DEFECT IN, 2; MASP2-RELATED CONDITION
Parent terms: is a Lectin Complement Activation Pathway Defects
